gamma-delta T cell lineage commitment
Homo sapiens, Gene Ontology annotations

The process in which a pro-T cell becomes committed to becoming a gamma-delta T cell.

Identifier: GO:0002365
Synonyms: gamma-delta T lymphocyte lineage commitment; gamma-delta T-cell lineage commitment; gamma-delta T-lymphocyte lineage commitment
Parent terms: is a T cell lineage commitment; part of gamma-delta T cell differentiation
Aspect: biological process
Evidence codes: IBA biological aspect of ancestor

Genes annotated directly (1):
- SCART1 (scavenger receptor family member expressed on T cells 1): involved in, IBA
